# vpi2DR

Organism: Caenorhabditis elegans
Source: WormBase anatomy annotations

Pharyngo-intestinal valve

Genes expressed here (1):
- pnc-1 (nicotinamidase): WBPaper00045161

Identifier: WBbt:0004507
Parent terms: is a pharyngeal-intestinal valve cell
